# T3M4

Organism: Homo sapiens
Source: Harmonizome dataset CCLE Cell Line Gene Mutation Profiles
Set type: cell line
Association: gene-cell line associations by mutation of gene in cell line
Measurement: gene mutation by hybrid capture sequencing

A immortal human cell line cell that has the characteristics: Pancreatic adenocarcinoma producing CEA. K-ras activated. Cell growth is slow. (Cell Line Ontology, CLO_0050113)

Genes (88):
- AAK1 (AP2 associated kinase 1)
- ADAM22 (ADAM metallopeptidase domain 22)
- ADAM28 (ADAM metallopeptidase domain 28)
- ADGRG4 (adhesion G protein-coupled receptor G4)
- AKAP9 (A-kinase anchoring protein 9)
- AURKC (aurora kinase C)
- AXIN2 (axin 2)
- AXL (AXL receptor tyrosine kinase)
- BAG6 (BAG cochaperone 6)
- CACNB2 (calcium voltage-gated channel auxiliary subunit beta 2)
- CARD10 (caspase recruitment domain family member 10)
- CDC73 (cell division cycle 73)
- CDK11B (cyclin dependent kinase 11B)
- CEP43 (centrosomal protein 43)
- CHIC2 (cysteine rich hydrophobic domain 2)
- CHRNA5 (cholinergic receptor nicotinic alpha 5 subunit)
- CLTCL1 (clathrin heavy chain like 1)
- CREB3L2 (cAMP responsive element binding protein 3 like 2)
- CREBBP (CREB binding lysine acetyltransferase)
- CTBP2 (C-terminal binding protein 2)
- CYLD (CYLD lysine 63 deubiquitinase)
- DGKB (diacylglycerol kinase beta)
- EIF4B (eukaryotic translation initiation factor 4B)
- EP300 (EP300 lysine acetyltransferase)
- EPHA6 (EPH receptor A6)
- ETV1 (ETS variant transcription factor 1)
- FLI1 (Fli-1 proto-oncogene, ETS transcription factor)
- GRIA3 (glutamate ionotropic receptor AMPA type subunit 3)
- HIF1A (hypoxia inducible factor 1 subunit alpha)
- HNF1A (HNF1 homeobox A)
- HOXA11 (homeobox A11)
- ILK (integrin linked kinase)
- INPP5D (inositol polyphosphate-5-phosphatase D)
- IRAK2 (interleukin 1 receptor associated kinase 2)
- IRAK3 (interleukin 1 receptor associated kinase 3)
- ITPR2 (inositol 1,4,5-trisphosphate receptor type 2)
- KIT (KIT proto-oncogene, receptor tyrosine kinase)
- KLK7 (kallikrein related peptidase 7)
- KMT2C (lysine methyltransferase 2C)
- KNL1 (kinetochore scaffold 1)
- KRAS (KRas proto-oncogene, GTPase)
- LRRK2 (leucine rich repeat kinase 2)
- MAML3 (mastermind like transcriptional coactivator 3)
- MAP2K1 (mitogen-activated protein kinase kinase 1)
- MAP3K14 (mitogen-activated protein kinase kinase kinase 14)
- MAP3K5 (mitogen-activated protein kinase kinase kinase 5)
- MAPK14 (mitogen-activated protein kinase 14)
- MAPKBP1 (mitogen-activated protein kinase binding protein 1)
- MEF2A (myocyte enhancer factor 2A)
- MEN1 (menin 1)
- MPL (MPL proto-oncogene, thrombopoietin receptor)
- MTCL1 (microtubule crosslinking factor 1)
- MYH1 (myosin heavy chain 1)
- NCAM1 (neural cell adhesion molecule 1)
- NEK3 (NIMA related kinase 3)
- NEK9 (NIMA related kinase 9)
- NFIA (nuclear factor I A)
- NOTCH1 (notch receptor 1)
- NPM1 (nucleophosmin 1)
- NPR1 (natriuretic peptide receptor 1)
- NPRL2 (NPR2 like, GATOR1 complex subunit)
- NR1H2 (nuclear receptor subfamily 1 group H member 2)
- NTRK3 (neurotrophic receptor tyrosine kinase 3)
- PAX3 (paired box 3)
- PAX5 (paired box 5)
- PDE4DIP (phosphodiesterase 4D interacting protein)
- PDGFRA (platelet derived growth factor receptor alpha)
- PGR (progesterone receptor)
- PKHD1 (PKHD1 ciliary IPT domain containing fibrocystin/polyductin)
- PRKDC (protein kinase, DNA-activated, catalytic subunit)
- RECQL4 (RecQ like helicase 4)
- RGL1 (ral guanine nucleotide dissociation stimulator like 1)
- RICTOR (RPTOR independent companion of MTOR complex 2)
- RPS6KB1 (ribosomal protein S6 kinase B1)
- SET (SET nuclear proto-oncogene)
- STK31 (serine/threonine kinase 31)
- TAF15 (TATA-box binding protein associated factor 15)
- TGFBR1 (transforming growth factor beta receptor 1)
- TMEM123 (transmembrane protein 123)
- TOP2A (DNA topoisomerase II alpha)
- TP53 (tumor protein p53)
- TRIB3 (tribbles pseudokinase 3)
- TTN (titin)
- UBE2O (ubiquitin conjugating enzyme E2 O)
- ULK2 (unc-51 like autophagy activating kinase 2)
- UNC13C (unc-13 homolog C)
- VEGFA (vascular endothelial growth factor A)
- VEGFC (vascular endothelial growth factor C)
